# pituitary hormone deficiency, combined or isolated, 8

Organism: Homo sapiens
Source: GenCC gene-disease validity submissions

Genes (1):
- ROBO1 (roundabout guidance receptor 1): limited (autosomal dominant, Ambry Genetics); strong (autosomal dominant, Labcorp Genetics (formerly Invitae)) PMID:16690755 PMID:28286008; strong (semidominant, PanelApp Australia) PMID:28286008 PMID:28402530

Identifier: MONDO:0957208
